Kinase: ERBB2 (erb-b2 receptor tyrosine kinase 2)
Species: Homo sapiens
Database: KEA3, STRING library
Content: functional partners from STRING

Associated proteins (3756):
A1BG, A1BG-AS1, AARS1, AATF, ABCA3, ABCB1, ABCB5, ABCC1, ABCC10, ABCC11, ABCC2, ABCC3, ABCC4, ABCC5, ABCC6, ABCC8, ABCG2, ABI1, ABI2, ABI3, ABL1, ABL2, ABO, ABR, ABRAXAS1,
ABTB1, ACACA, ACCS, ACE, ACIN1, ACKR1, ACKR2, ACKR3, ACKR4, ACLY, ACP3, ACSBG1, ACSL3, ACSL4, ACTA1, ACTA2, ACTB, ACTC1, ACTG1, ACTL6A, ACVR1, ACVR1B, ACVR1C, ACVR2A, ACVRL1,
ADA, ADAM10, ADAM12, ADAM15, ADAM17, ADAM19, ADAM28, ADAM8, ADAM9, ADAMTS1, ADAMTS12, ADAMTS15, ADAMTS16, ADAMTS17, ADAMTS18, ADAMTS2, ADAMTS20, ADAMTS4, ADAMTS7, ADAMTS9, ADAR, ADCY10, ADCY2, ADCY4, ADCY7,
ADGRA2, ADGRA3, ADGRB3, ADGRG1, ADGRG6, ADGRL2, ADGRL3, ADGRV1, ADIPOQ, ADIPOR1, ADM2, ADORA1, ADRA2B, ADRB1, ADRB2, AEBP2, AFDN, AFF1, AFF2, AFF3, AFF4, AFM, AFP, AGA, AGFG1,
AGO1, AGO2, AGPS, AGR2, AGR3, AGRN, AGT, AGTR1, AHNAK, AHR, AHSA1, AIDA, AJUBA, AKAP17A, AKR1B1, AKR1C1, AKR1C3, AKT1, AKT1S1, AKT2, AKT3, AKTIP, ALAS2, ALB, ALCAM,
ALDH1A1, ALDH1A3, ALDH3A1, ALDH3A2, ALDH3B2, ALDH7A1, ALG2, ALK, ALOX5, ALPG, ALPI, ALPL, ALPP, ALX4, AMACR, AMBP, AMER1, AMH, AMOT, AMOTL2, ANG, ANGEL1, ANGPT1, ANGPT2, ANGPT4,
ANGPTL4, ANK1, ANK2, ANK3, ANKAR, ANKDD1A, ANKDD1B, ANKEF1, ANKFY1, ANKHD1, ANKLE1, ANKMY2, ANKRA2, ANKRD1, ANKRD10, ANKRD11, ANKRD16, ANKRD17, ANKRD18A, ANKRD18B, ANKRD2, ANKRD20A1, ANKRD20A2P, ANKRD20A3P, ANKRD20A4P,
ANKRD22, ANKRD23, ANKRD24, ANKRD26, ANKRD27, ANKRD28, ANKRD29, ANKRD30A, ANKRD30B, ANKRD30BL, ANKRD35, ANKRD36, ANKRD36B, ANKRD36C, ANKRD37, ANKRD39, ANKRD42, ANKRD44, ANKRD46, ANKRD49, ANKRD50, ANKRD52, ANKRD53, ANKRD54, ANKRD55,
ANKRD6, ANKRD60, ANKRD61, ANKRD62, ANKRD63, ANKRD65, ANKRD66, ANKRD7, ANKRD9, ANKS1A, ANKS1B, ANKS3, ANKS4B, ANKS6, ANO1, ANPEP, ANTXR1, ANXA1, ANXA2, ANXA3, ANXA4, ANXA5, ANXA6, ANXA7, ANXA8,
AP1M2, AP2A1, AP2B1, AP2M1, APAF1, APBA1, APBA2, APBB1, APBB1IP, APBB3, APC, APEX1, APLNR, APOA1, APOA4, APOB, APOBEC3B, APOC1, APOC2, APOE, APP, APPL1, AQP4, AQP5, AR,
ARAF, ARAP2, AREG, ARF1, ARF3, ARF6, ARG1, ARHGAP1, ARHGAP18, ARHGAP28, ARHGAP31, ARHGAP35, ARHGAP40, ARHGAP5, ARHGDIA, ARHGEF11, ARHGEF12, ARHGEF16, ARHGEF28, ARHGEF5, ARHGEF7, ARID1A, ARID1B, ARID2, ARID3A,
ARID4B, ARL4D, ARL6IP5, ARL8B, ARMC10, ARNT, ARPC1A, ARPC1B, ARR3, ARRB1, ARRB2, ARSB, ARSH, ARSK, ARSL, ARTN, ARX, ASB1, ASB10, ASB11, ASB12, ASB13, ASB14, ASB15, ASB16,
ASB18, ASB2, ASB3, ASB4, ASB5, ASB6, ASB7, ASB8, ASB9, ASCL1, ASH2L, ASL, ASNS, ASPG, ASPN, ASPSCR1, ASS1, ASTE1, ASXL1, ASZ1, ATAD2, ATF2, ATF3, ATF4, ATF5,
ATF6, ATG12, ATG13, ATG5, ATG7, ATIC, ATL1, ATM, ATOH1, ATOH7, ATOH8, ATP12A, ATP2A2, ATP2A3, ATP2B2, ATP2C1, ATP4A, ATP5F1C, ATP6V0A2, ATP7A, ATR, ATRX, ATXN1, ATXN1L, AURKA,
AURKB, AUTS2, AVP, AVPR2, AXIN1, AXIN2, AXL, AZGP1, B2M, B4GALT1, BACE1, BACE2, BACH1, BAD, BAG1, BAG3, BAG4, BAG6, BAGE5, BAIAP2L1, BAK1, BANF1, BARD1, BARHL1, BARHL2,
BARX1, BAX, BAZ2A, BAZ2B, BBC3, BBOX1, BCAM, BCAR1, BCAR3, BCAS1, BCAS3, BCAS4, BCHE, BCL2, BCL2A1, BCL2L1, BCL2L10, BCL2L11, BCL2L2, BCL3, BCL6, BCL9, BCR, BCS1L, BDNF,
BECN1, BEST1, BEST2, BEST3, BEST4, BGLAP, BGN, BICRA, BIK, BIRC2, BIRC3, BIRC5, BIRC6, BIRC7, BLK, BLNK, BMAL1, BMERB1, BMF, BMI1, BMP1, BMP10, BMP2, BMP4, BMP6,
BMP7, BMPR1A, BMPR1B, BMPR2, BMX, BNIP3, BRAF, BRAP, BRCA1, BRCA2, BRCC3, BRD1, BRD2, BRD4, BRIP1, BRMS1, BRMS1L, BSG, BSN, BST2, BTC, BTF3, BTG2, BTG3, BTG4,
BTK, BTLA, BTRC, BUB1, BUB1B, C1GALT1C1, C1QA, C1QBP, C3, C7, C9orf72, CA12, CA14, CA2, CA3, CA4, CA7, CA9, CACNA1C, CADM1, CADM4, CADPS2, CAGE1, CALB2, CALCA,
CALCR, CALD1, CALM1, CALM2, CALM3, CALR, CALU, CAMK2A, CAMK2B, CAMK2D, CAMLG, CANX, CAPN1, CAPN2, CARD10, CARM1, CARTPT, CASC3, CASK, CASKIN1, CASKIN2, CASP1, CASP2, CASP3, CASP4,
CASP6, CASP7, CASP8, CASP9, CASR, CAT, CAV1, CAV2, CAVIN1, CBL, CBLB, CBLC, CBX5, CCAR2, CCDC122, CCDC144A, CCDC170, CCDC186, CCDC6, CCDC88A, CCHCR1, CCK, CCKBR, CCL16, CCL17,
CCL18, CCL2, CCL20, CCL21, CCL22, CCL26, CCL27, CCL3, CCL3L3, CCL4, CCL5, CCM2, CCN1, CCN2, CCN3, CCN4, CCN5, CCN6, CCNA1, CCNA2, CCNB1, CCNB2, CCNC, CCND1, CCND2,
CCND3, CCNE1, CCNE2, CCNG1, CCNG2, CCNH, CCNJ, CCNP, CCR1, CCR10, CCR2, CCR4, CCR5, CCR6, CCR7, CCRL2, CCT3, CD109, CD151, CD163, CD19, CD1A, CD1B, CD1C, CD1D,
CD2, CD22, CD226, CD24, CD244, CD247, CD248, CD27, CD274, CD276, CD28, CD33, CD34, CD37, CD38, CD3D, CD4, CD40, CD40LG, CD44, CD46, CD47, CD5, CD52, CD55,
CD58, CD59, CD6, CD63, CD68, CD69, CD70, CD74, CD79B, CD80, CD81, CD82, CD83, CD86, CD8A, CD9, CDA, CDC14A, CDC20, CDC25A, CDC25B, CDC25C, CDC27, CDC37, CDC42,
CDC42BPA, CDC42BPB, CDC42BPG, CDC6, CDC7, CDCA8, CDCP1, CDH1, CDH11, CDH13, CDH15, CDH17, CDH2, CDH3, CDH5, CDK1, CDK12, CDK2, CDK4, CDK5, CDK5R1, CDK6, CDK8, CDK9, CDKL5,
CDKN1A, CDKN1B, CDKN1C, CDKN2A, CDKN2B, CDKN2C, CDKN2D, CDKN3, CDON, CDR1, CDR2, CDX2, CEACAM1, CEACAM5, CEACAM6, CEBPA, CEBPB, CEBPZ, CEL, CELSR1, CENPA, CENPC, CENPE, CENPF, CEP120,
CEP55, CEP70, CERS1, CFAP97, CFB, CFH, CFHR1, CFI, CFL1, CFLAR, CFP, CFTR, CGN, CHAT, CHD1, CHD3, CHD4, CHD7, CHEK1, CHEK2, CHFR, CHGA, CHGB, CHI3L1, CHIA,
CHIT1, CHKA, CHKB, CHL1, CHM, CHMP1B, CHMP2A, CHN1, CHRM3, CHRNA3, CHRNA5, CHST14, CHUK, CIB1, CIC, CIDEB, CIMAP2, CIMIP1, CIP2A, CISH, CKAP5, CKS1B, CKS2, CLCN1, CLDN1,
CLDN11, CLDN16, CLDN18, CLDN3, CLDN4, CLDN5, CLDN7, CLEC10A, CLEC11A, CLEC2B, CLEC3A, CLIP1, CLNK, CLPTM1L, CLTC, CLTCL1, CLU, CMTR2, CNBP, CNDP2, CNKSR1, CNN1, CNR1, CNTF, CNTLN,
CNTN1, CNTN2, CNTN3, CNTN4, CNTN5, CNTN6, CNTNAP1, COG1, COG2, COIL, COL11A1, COL17A1, COL18A1, COL1A1, COL1A2, COL25A1, COL2A1, COL3A1, COL4A1, COL4A2, COL4A4, COL4A5, COL4A6, COL5A1, COL5A2,
COL6A1, COL7A1, COL8A2, COMT, COPS3, COPS5, COPS6, CORO1A, COX11, COX8A, CP, CPB2, CPLANE2, CPNE3, CPQ, CPSF4, CRABP2, CRB1, CRB2, CREB1, CREB3L2, CREB3L4, CREBBP, CRHR1, CRHR2,
CRIP1, CRIPTO, CRK, CRKL, CRP, CRTC1, CRYAA, CRYAB, CRYBA1, CRYGS, CRYZL1, CS, CSF1, CSF1R, CSF2, CSF3, CSH2, CSHL1, CSK, CSMD1, CSMD3, CSN2, CSNK2A2, CSPG4, CSPG5,
CST6, CSTF1, CTAG1A, CTAG1B, CTAG2, CTBP1, CTCF, CTLA4, CTNNA1, CTNNA3, CTNNB1, CTNND1, CTNND2, CTRL, CTSB, CTSC, CTSD, CTSE, CTSL, CTSV, CTTN, CTTNBP2, CUL1, CUL3, CUL5,
CUL7, CUX1, CX3CL1, CX3CR1, CXADR, CXCL1, CXCL10, CXCL11, CXCL12, CXCL13, CXCL14, CXCL16, CXCL2, CXCL5, CXCL8, CXCL9, CXCR1, CXCR2, CXCR3, CXCR4, CXCR5, CYCS, CYFIP1, CYLD, CYP17A1,
CYP19A1, CYP1A1, CYP1A2, CYP1B1, CYP24A1, CYP27A1, CYP2A6, CYP2B6, CYP2C19, CYP2C8, CYP2C9, CYP2D6, CYP2E1, CYP3A4, CYP3A5, CYTH1, CYTH2, CYTH3, CYTH4, CYTIP, CYTL1, DAB1, DAB2IP, DACH1, DACH2,
DACT1, DACT3, DAG1, DAP, DAPK1, DARS1, DAXX, DCC, DCHS1, DCK, DCLRE1C, DCN, DCPH1, DCT, DCTD, DCTN1, DCX, DCXR, DDAH2, DDB2, DDIT3, DDIT4, DDR1, DDR2, DDT,
DDX10, DDX3X, DDX41, DDX43, DDX5, DDX53, DDX6, DECR1, DEFB103A, DEFB103B, DEK, DEPDC5, DEPTOR, DERL1, DERL2, DERL3, DGCR8, DHCR7, DHDDS, DHFR, DHH, DHRS11, DHX9, DIABLO, DIAPH1,
DIAPH3, DICER1, DIRAS1, DIRAS2, DIRAS3, DISC1, DKK1, DKK3, DKKL1, DLC1, DLG1, DLG2, DLG3, DLG4, DLG5, DLL1, DLL3, DLL4, DLX1, DLX4, DLX5, DMBT1, DMD, DMPK, DMTF1,
DNA2, DNAI7, DNAJA1, DNAJA3, DNAJB1, DNAJB6, DNAJB7, DNAJC6, DNASE1, DND1, DNER, DNM1, DNM2, DNMT1, DNMT3A, DNMT3B, DNTT, DOCK1, DOCK4, DOCK7, DOHH, DOK1, DOK2, DOK3, DOK4,
DOK6, DOLPP1, DPH1, DPP4, DPYD, DRD1, DRD2, DRD3, DRD4, DRD5, DROSHA, DSC1, DSC2, DSC3, DSG1, DSG2, DSG3, DSP, DST, DTWD2, DUSP1, DUSP12, DUSP14, DUSP2, DUSP3,
DUSP4, DUSP5, DUSP6, DUSP7, DUSP9, DUT, DUX4, DUX4L1, DUX4L7, DUX4L8, DVL1, DVL2, DVL3, DYNC1H1, DYNC1I2, DYNLL1, DYNLT1, DYRK1A, DYRK1B, DYRK2, E2F1, E2F2, E2F3, E2F4, E2F5,
E2F6, E2F7, E2F8, EBAG9, EBF1, EBF2, EBF3, EBF4, ECT2, EDN1, EDNRA, EDNRB, EEA1, EEF1A1, EEF1A2, EEF1G, EEF2, EFEMP1, EFEMP2, EFNA1, EFNA2, EFNA3, EFNA4, EFNA5, EFNB1,
EFNB2, EFNB3, EFS, EGF, EGFL7, EGFL8, EGFLAM, EGFR, EGLN1, EGLN3, EGR1, EGR2, EGR3, EHF, EIF2AK3, EIF3A, EIF3C, EIF3CL, EIF4A1, EIF4A2, EIF4A3, EIF4B, EIF4E, EIF4EBP1, EIF4G1,
EIF5A2, EIF5B, ELANE, ELAVL1, ELF3, ELF5, ELK3, ELN, ELOB, ELOC, ELP1, ELSPBP1, EMCN, EML1, EML4, EMP2, EMP3, EMSY, EN2, ENAH, ENG, ENO1, ENO2, ENPP2, EP300,
EPAS1, EPB41, EPB41L1, EPB41L2, EPB41L3, EPB41L5, EPCAM, EPGN, EPHA1, EPHA10, EPHA2, EPHA3, EPHA4, EPHA5, EPHA6, EPHA7, EPHA8, EPHB1, EPHB2, EPHB3, EPHB4, EPHB6, EPHX2, EPN1, EPN3,
EPO, EPOR, EPS15, EPS15L1, EPS8, EPS8L2, EPX, ERAL1, ERAS, ERBB3, ERBB4, ERBIN, ERC1, ERCC1, ERCC2, ERCC3, ERCC5, ERCC6, ERCC8, EREG, ERG, ERH, ERLEC1, ERLIN2, ERRFI1,
ERVW-1, ESCO1, ESPL1, ESPN, ESPNL, ESR1, ESR2, ESRP1, ESRP2, ESRRA, ESRRB, ESRRG, ESS2, ETF1, ETS1, ETS2, ETV1, ETV3, ETV4, ETV5, ETV6, EVL, EVPL, EWSR1, EXO1,
EYA1, EYA2, EYA3, EYA4, EYS, EZH2, EZR, F10, F11R, F2, F2R, F3, F8, F9, FABP2, FABP5, FABP7, FADD, FAM110A, FANCA, FANCC, FANCD2, FANCE, FANCF, FANCG,
FANCM, FANK1, FAP, FAS, FASLG, FASN, FAT1, FAT4, FBL, FBLIM1, FBLN1, FBLN2, FBLN5, FBN1, FBN2, FBN3, FBRSL1, FBXO7, FBXO8, FBXW7, FCAR, FCGR1A, FCGR1BP, FCGR2A, FCGR2B,
FCGR3A, FCGR3B, FCGRT, FEM1A, FEM1B, FEM1C, FEN1, FER, FEZF1, FEZF2, FFAR4, FGA, FGF1, FGF10, FGF11, FGF12, FGF13, FGF14, FGF16, FGF17, FGF18, FGF19, FGF2, FGF20, FGF21,
FGF22, FGF23, FGF3, FGF4, FGF5, FGF6, FGF7, FGF8, FGF9, FGFBP1, FGFR1, FGFR2, FGFR3, FGFR4, FGFRL1, FGG, FGL1, FGR, FHIT, FHL2, FICD, FKBP14, FKBP1A, FKBP4, FKBP5,
FLCN, FLII, FLNA, FLNB, FLOT1, FLOT2, FLT1, FLT3, FLT3LG, FLT4, FMN1, FMR1, FN1, FNBP1, FNDC3A, FOLH1, FOLR1, FOS, FOSB, FOSL1, FOSL2, FOXA1, FOXA2, FOXB1, FOXC1,
FOXC2, FOXD3, FOXE1, FOXG1, FOXL2, FOXM1, FOXN1, FOXO1, FOXO3, FOXO4, FOXP1, FOXP2, FOXP3, FPR2, FRAS1, FREM2, FREM3, FRK, FRMD6, FRS2, FRS3, FRZB, FSCN1, FSHR, FSIP1,
FST, FUCA2, FURIN, FUS, FUT3, FUT4, FUT8, FXR1, FXR2, FXYD1, FXYD3, FXYD5, FYB1, FYN, FZD1, FZD10, FZD2, FZD3, FZD4, FZD5, FZD6, FZD7, FZD8, FZD9, FZR1,
G2E3, GAB1, GAB2, GAB3, GAB4, GABBR2, GABPA, GABPB1, GABPB2, GABRA3, GABRE, GABRG2, GABRP, GAD1, GAD2, GADD45A, GAK, GALK1, GAP43, GAPDH, GAPDHS, GAPVD1, GART, GAS1, GAS6,
GAS7, GAST, GATA1, GATA2, GATA3, GATA4, GATA6, GBA1, GBE1, GBP1, GBX2, GCG, GCK, GCM1, GDA, GDF1, GDF15, GDF2, GDF5, GDI1, GDI2, GDNF, GEM, GFAP, GFI1,
GFI1B, GFM1, GFRA1, GGA3, GGT1, GGT2P, GGTLC3, GH1, GHDC, GHR, GHRHR, GINS2, GIPC1, GJA1, GJA3, GJA5, GJB1, GJB2, GJB6, GKN2, GLA, GLDN, GLI1, GLI2, GLI3,
GLI4, GLIPR1, GLIS2, GLRA2, GLS, GLS2, GLUD2, GMDS, GMNN, GNA11, GNAL, GNAO1, GNAQ, GNAS, GNB1, GNG12, GNG2, GNRH1, GNRH2, GNRHR, GNS, GOLGA1, GOLPH3, GORAB, GP1BB,
GP2, GPA33, GPC1, GPC3, GPC4, GPC6, GPER1, GPM6B, GPNMB, GPR132, GPR161, GPR21, GPR52, GPRC5A, GPSM2, GPT, GPX1, GRAP, GRAP2, GRAPL, GRB10, GRB14, GRB2, GRB7, GREB1,
GREM1, GRHL2, GRIA1, GRIA2, GRIK1, GRIN1, GRIN2A, GRIN2C, GRK2, GRM1, GRM5, GRM8, GRN, GRP, GRPR, GSDMB, GSK3A, GSK3B, GSN, GSTA1, GSTM1, GSTM3, GSTP1, GTF3A, GUK1,
GUSB, GYPA, GZMA, GZMB, GZMM, H1-0, H1-2, H2AC18, H2AC20, H2AJ, H2AX, H2AZ1, H2BC1, H2BC21, H3-3A, H3-3B, H3-5, H3-7, H3C1, H3C10, H3C11, H3C12, H3C2, H3C3, H3C4,
H3C6, H3C7, H3C8, H4C1, H4C11, H4C12, H4C13, H4C14, H4C15, H4C16, H4C2, H4C3, H4C4, H4C5, H4C6, H4C8, H4C9, HACE1, HADH, HAND2, HAS2, HAVCR2, HBB, HBEGF, HCCS,
HCK, HCRT, HCST, HDAC1, HDAC2, HDAC4, HDAC6, HDAC7, HDAC9, HDGF, HDX, HEATR6, HES5, HEY1, HEY2, HFE, HGF, HGFAC, HGS, HHEX, HHIP, HIC1, HIF1A, HIF1AN, HIPK2,
HJURP, HK1, HK2, HLA-A, HLA-B, HLA-C, HLA-DQA1, HLA-DRB1, HLA-E, HLA-G, HMBS, HMGA2, HMGB1, HMGCR, HMMR, HMOX1, HMOX2, HMX2, HNF1A, HNF4A, HNMT, HNRNPA1, HNRNPC, HNRNPDL, HNRNPH2,
HNRNPK, HNRNPL, HNRNPU, HOOK2, HOXA10, HOXA13, HOXA2, HOXA5, HOXA7, HOXA9, HOXB1, HOXB13, HOXB2, HOXB3, HOXB4, HOXB5, HOXB6, HOXB7, HOXB8, HOXB9, HOXD10, HOXD11, HOXD12, HOXD13, HOXD9,
HP, HPCA, HPGDS, HPN, HPRT1, HPSE, HRAS, HRG, HSD11B2, HSD17B1, HSD17B2, HSD17B3, HSD17B6, HSF1, HSP90AA1, HSP90AB1, HSP90B1, HSPA1A, HSPA1B, HSPA4, HSPA5, HSPA8, HSPA9, HSPB1, HSPB2,
HSPB3, HSPD1, HSPG2, HTATIP2, HTN3, HTR2A, HTR2B, HTR2C, HTR7, HTRA1, HTT, HUWE1, HYAL1, HYAL2, HYAL4, HYOU1, IARS1, ICAM1, ICMT, ICOSLG, ID1, ID2, ID4, IDH1, IDH2,
IDO1, IFI35, IFNA1, IFNA17, IFNA2, IFNA21, IFNB1, IFNG, IGF1, IGF1R, IGF2, IGF2BP1, IGF2BP2, IGF2BP3, IGF2R, IGFBP1, IGFBP2, IGFBP3, IGFBP4, IGFBP5, IGFBP6, IGHV3-11, IGHV3-15, IGHV3-43D, IGHV4-38-2,
IHH, IKBKB, IKBKG, IKZF1, IKZF3, IL10, IL11, IL13, IL13RA2, IL15, IL17A, IL17RB, IL18, IL1B, IL1R1, IL2, IL21, IL24, IL2RA, IL2RB, IL2RG, IL3, IL3RA, IL4, IL4R,
IL5, IL6, IL6R, IL6ST, IL7, ILK, IMMT, IMPACT, ING1, INHBA, INPP4B, INPP5A, INPPL1, INS, INSR, INSRR, INVS, IP6K1, IP6K2, IP6K3, IPMK, IQGAP1, IQSEC1, IRAK1, IRF1,
IRF4, IRF6, IRF7, IRS1, IRS2, IRS4, ISG15, ITCH, ITGA2, ITGA3, ITGA4, ITGA5, ITGA6, ITGAE, ITGAM, ITGAV, ITGAX, ITGB1, ITGB2, ITGB3, ITGB4, ITGB5, ITGB6, ITGB8, ITIH4,
ITIH5, ITK, ITPKA, ITPKB, ITPKC, ITPR1, ITPR2, ITPR3, ITSN2, IVD, IVNS1ABP, JAG1, JAG2, JAK1, JAK2, JAK3, JMJD6, JPT1, JRK, JUN, JUNB, JUND, JUP, KANK1, KANK2,
KANK3, KANK4, KANSL1, KAT2A, KAT2B, KAT5, KAT6A, KCNE2, KCNF1, KCNG1, KCNH1, KCNH2, KCNMA1, KDELR2, KDM1A, KDM4A, KDM4C, KDM5A, KDM5B, KDM6A, KDR, KEAP1, KHDRBS1, KIDINS220, KIF11,
KIF1B, KIF20A, KIF27, KIF2C, KIF3C, KIF5B, KIF7, KIN, KISS1, KISS1R, KIT, KITLG, KLC1, KLF2, KLF4, KLF5, KLF6, KLF8, KLHL27, KLK1, KLK10, KLK2, KLK3, KLK4, KLK6,
KLKB1, KLRC1, KLRD1, KLRK1, KMT2A, KMT2B, KMT2C, KMT2D, KNG1, KPNA2, KPNB1, KPTN, KRAS, KRIT1, KRT1, KRT10, KRT14, KRT15, KRT16, KRT17, KRT18, KRT19, KRT20, KRT4, KRT5,
KRT6A, KRT6B, KRT7, KRT72, KRT8, KRT81, KSR1, KSR2, L1CAM, LACC1, LAG3, LAMA2, LAMA3, LAMA4, LAMA5, LAMB1, LAMB3, LAMC1, LAMC2, LAMC3, LAMP1, LAMP2, LAPTM4B, LARGE1, LARS1,
LASP1, LATS1, LATS2, LBX1, LCK, LCN2, LDB1, LDB2, LDHA, LDHB, LDLR, LEF1, LEP, LEPR, LETM2, LFNG, LGALS3, LGALS4, LGI1, LGI4, LGMN, LGR5, LHCGR, LHX1, LHX2,
LHX5, LHX9, LIF, LIFR, LIG3, LIG4, LILRA2, LIMK1, LIN28A, LIN28B, LIN7A, LIN7B, LIN7C, LINGO1, LINS1, LLGL1, LLGL2, LMBR1, LMNA, LMNB1, LMO2, LMOD1, LNX1, LNX2, LOC102724560,
LONRF2, LOX, LOXL2, LOXL4, LPA, LPAR1, LPAR2, LPAR3, LPL, LPP, LRBA, LRIG1, LRIG2, LRIG3, LRMDA, LRP1, LRP1B, LRP2, LRP4, LRP5, LRP6, LRP8, LRPPRC, LRRC1, LRRC3C,
LRRC4, LRRC4B, LRRC4C, LRRC7, LRRK1, LRRK2, LRRTM2, LSM1, LSM5, LSP1, LTA, LTA4H, LTBR, LUM, LY6K, LY75, LYN, LYVE1, LZTR1, MACC1, MACF1, MACROH2A1, MAD2L1, MAF, MAG,
MAGEA1, MAGEA10, MAGEA12, MAGEA2, MAGEA2B, MAGEA3, MAGEA4, MAGEA9, MAGEC2, MAGED2, MAGED4, MAGED4B, MAGI2, MAGI3, MAGOH, MAGOHB, MAL2, MAML2, MANF, MAP1B, MAP1LC3A, MAP1LC3B, MAP2, MAP2K1, MAP2K2,
MAP2K3, MAP2K4, MAP2K5, MAP2K7, MAP3K1, MAP3K11, MAP3K8, MAP4K1, MAP4K2, MAP4K3, MAP4K4, MAP4K5, MAPK1, MAPK10, MAPK11, MAPK12, MAPK13, MAPK14, MAPK15, MAPK3, MAPK4, MAPK6, MAPK7, MAPK8, MAPK8IP1,
MAPK8IP2, MAPK9, MAPKAP1, MAPKAPK2, MAPT, MARCHF7, MARCKS, MARS1, MAS1, MATK, MATN2, MATN3, MATN4, MAU2, MB, MBP, MBTPS2, MC1R, MCAM, MCF2, MCL1, MCM2, MCM3, MCM7, MDC1,
MDFIC, MDH1, MDH2, MDK, MDM2, MDM4, MECOM, MECP2, MED1, MED12, MED17, MED21, MED23, MEF2A, MEF2C, MEGF11, MEIS1, MELK, MEMO1, MEN1, MERTK, MEST, MET, METAP2, MFGE8,
MFNG, MGAM, MGAT3, MGAT5, MGMT, MGST1, MIB1, MIB2, MICA, MICB, MICU1, MIEN1, MIER1, MIF, MINDY1, MINK1, MIPEP, MIS18A, MITF, MKI67, MKNK2, MLANA, MLEC, MLH1, MLLT1,
MLLT3, MLLT6, MLST8, MLX, MMD, MME, MMP1, MMP10, MMP11, MMP12, MMP13, MMP14, MMP15, MMP16, MMP17, MMP2, MMP20, MMP24, MMP25, MMP27, MMP3, MMP7, MMP8, MMP9, MMUT,
MNX1, MPDZ, MPHOSPH8, MPI, MPL, MPO, MPP1, MPP2, MPZ, MRAP, MRAS, MRC1, MRE11, MRPL19, MRPL49, MRPS7, MS4A1, MSH2, MSH3, MSH6, MSI1, MSLN, MSMB, MSN, MSR1,
MST1, MST1R, MSX2, MT1F, MT2A, MTA1, MTA2, MTA3, MTAP, MTDH, MTHFR, MTMR2, MTOR, MTPN, MTRNR2L5, MTSS1, MTTP, MUC1, MUC12, MUC13, MUC15, MUC16, MUC17, MUC20, MUC21,
MUC3A, MUC4, MUC5AC, MUC5B, MUC6, MUC7, MUCL1, MUSK, MUTYH, MVP, MX1, MXRA5, MYB, MYBL2, MYBPH, MYC, MYCL, MYCN, MYD88, MYH1, MYH11, MYH2, MYH6, MYH7, MYH9,
MYL9, MYLIP, MYO1C, MYO1E, MYO7A, MYOC, MYOCD, MYOD1, MYOG, MYOM2, MZF1, NAA15, NAALADL2, NAGA, NANOG, NAPSA, NAT1, NAT9, NAV1, NBEA, NBEAL1, NBEAL2, NBN, NBPF12, NBR1,
NCAM1, NCAM2, NCK1, NCK2, NCKAP5, NCOA1, NCOA2, NCOA3, NCOA4, NCOA6, NCOR1, NCOR2, NCR1, NCR2, NCR3, NCSTN, NDC80, NDRG1, NDUFA6, NDUFB4, NDUFS4, NECTIN1, NECTIN2, NECTIN4, NEDD4,
NEDD4L, NEDD8, NEDD9, NEFH, NEFL, NEK10, NELFB, NELFCD, NEO1, NES, NEU2, NEUROD1, NEUROD2, NEUROG1, NF1, NF2, NFASC, NFATC1, NFATC2, NFE2L2, NFIB, NFKB1, NFKB2, NFKBIA, NFKBIB,
NFKBID, NFKBIE, NFKBIZ, NGDN, NGF, NGFR, NHERF1, NHERF2, NHLH1, NID1, NIPBL, NISCH, NKPD1, NKRF, NKX2-1, NKX2-2, NKX2-5, NKX3-1, NLK, NLN, NME1, NME1-NME2, NME2, NMU, NOBOX,
NOD2, NOG, NOP53, NOS2, NOS3, NOTCH1, NOTCH2, NOTCH2NLA, NOTCH3, NOTCH4, NOVA2, NPAS2, NPC1, NPC1L1, NPC2, NPEPPS, NPHS1, NPM1, NPPA, NPPB, NPY, NQO1, NQO2, NR0B1, NR0B2,
NR1D1, NR1H3, NR1H4, NR1I2, NR2C1, NR2F1, NR2F2, NR2F6, NR3C1, NR3C2, NR4A1, NR4A2, NR4A3, NR5A2, NRARP, NRAS, NRBP1, NRBP2, NRCAM, NRG1, NRG2, NRG3, NRG4, NRIP1, NRP1,
NRP2, NSD1, NSD2, NSD3, NSMF, NT5C, NT5C3A, NT5E, NT5M, NTF3, NTF4, NTN1, NTNG1, NTNG2, NTRK1, NTRK2, NTRK3, NTS, NTSR1, NUCLEOLIN, NUDT12, NUFIP1, NUFIP2, NUMA1, NUMB,
NUMBL, NXF1, NXF2, NXF2B, NXPH2, OAZ1, OCLN, ODC1, OGG1, OGT, OLIG1, OLIG2, OPA1, OPCML, OR51S1, ORC6, ORMDL3, OSM, OSMR, OTX1, OTX2, OVCA2, OVOL1, OVOL2, OVOL3,
OXT, P4HB, PA2G4, PABPC1, PADI2, PAEP, PAFAH1B1, PAIP2, PAK1, PAK4, PALB2, PALLD, PALS1, PALS2, PAPLN, PAPPA, PAQR3, PARD3, PARD3B, PARD6B, PARK7, PARP1, PARP2, PARP4, PATJ,
PAWR, PAX2, PAX3, PAX5, PAX6, PAX8, PBK, PBRM1, PBX1, PC, PCK2, PCLAF, PCNT, PCSK5, PCSK9, PCYT1A, PCYT1B, PDCD1, PDCD10, PDCD1LG2, PDCD4, PDE3B, PDE6B, PDGFA, PDGFB,
PDGFC, PDGFD, PDGFRA, PDGFRB, PDK1, PDK2, PDPK1, PDPN, PDX1, PDXK, PDXP, PDZD2, PDZK1, PEAK1, PEBP1, PECAM1, PEG10, PEG3, PELP1, PEPD, PER1, PER2, PERP, PF4, PFAS,
PFKFB3, PGAP3, PGF, PGK1, PGM1, PGR, PHB1, PHB2, PHC3, PHGDH, PHLDA1, PHLPP1, PHLPP2, PI3, PI4KB, PIAS1, PIAS4, PICALM, PICK1, PIDD1, PIK3AP1, PIK3C2A, PIK3C2B, PIK3C2G, PIK3C3,
PIK3CA, PIK3CB, PIK3CD, PIK3CG, PIK3R1, PIK3R2, PIK3R3, PIK3R5, PIN1, PIP, PIP4K2B, PITX2, PKDREJ, PKM, PKP2, PKP3, PLA2G10, PLA2G1B, PLA2G2A, PLA2G2D, PLA2G5, PLAG1, PLAT, PLAU, PLAUR,
PLCB1, PLCB3, PLCG1, PLCG2, PLD1, PLD2, PLEC, PLEK, PLEKHB1, PLG, PLGLB1, PLIN1, PLIN2, PLK1, PLP1, PLPBP, PLPP5, PLS3, PLSCR1, PLXNA1, PLXNA2, PLXNA3, PLXNA4, PLXNB1, PLXNB2,
PLXNB3, PLXNC1, PLXND1, PMAIP1, PMEL, PML, PMP22, PMS1, PMS2, PNMA3, PNMT, PNP, PODXL, POLB, POLD1, POLE, POLI, POLR1A, POLR1B, POLR2A, POLR2J, POMC, POR, POSTN, POTEF,
POU1F1, POU2F1, POU2F2, POU2F3, POU3F1, POU3F2, POU3F3, POU3F4, POU4F1, POU4F2, POU4F3, POU5F1, POU5F1B, POU5F2, POU6F1, POU6F2, PPARA, PPARD, PPARG, PPARGC1A, PPARGC1B, PPIA, PPIB, PPID, PPIG,
PPL, PPM1A, PPM1D, PPP1CA, PPP1CB, PPP1CC, PPP1R12A, PPP1R12B, PPP1R12C, PPP1R13B, PPP1R13L, PPP1R14A, PPP1R16A, PPP1R16B, PPP1R17, PPP1R1B, PPP1R27, PPP1R9A, PPP2CA, PPP2CB, PPP2R1A, PPP2R2A, PPP2R2B, PPP3CA, PPP3R1,
PPP6C, PPRC1, PPY, PRAME, PRCD, PRDM10, PRDX1, PRDX2, PREX1, PREX2, PRF1, PRIMA1, PRKACA, PRKAR1A, PRKCA, PRKCI, PRKCZ, PRKDC, PRKN, PRL, PRLR, PRMT1, PRMT5, PRNP, PROC,
PROCA1, PROCR, PROK2, PROM1, PROS1, PRP4K, PRPS1, PRPS1L1, PRPS2, PRR16, PRRT2, PRSS1, PRSS58, PRSS8, PRX, PSAT1, PSCA, PSD4, PSEN1, PSEN2, PSMA7, PSMB3, PSMB9, PSMC6, PSMD10,
PSMD13, PSMD3, PSMD5, PSME3, PSPH, PTAFR, PTBP1, PTCH1, PTCH2, PTCRA, PTEN, PTER, PTF1A, PTGDR, PTGER1, PTGER3, PTGER4, PTGES, PTGES3, PTGS1, PTGS2, PTH, PTHLH, PTK2, PTK2B,
PTK6, PTK7, PTN, PTP4A2, PTP4A3, PTPA, PTPN1, PTPN11, PTPN12, PTPN13, PTPN14, PTPN18, PTPN2, PTPN21, PTPN22, PTPN23, PTPN3, PTPN4, PTPN6, PTPN7, PTPN9, PTPRA, PTPRB, PTPRC, PTPRD,
PTPRE, PTPRF, PTPRG, PTPRH, PTPRJ, PTPRK, PTPRN2, PTPRO, PTPRQ, PTPRR, PTPRS, PTPRT, PTPRU, PTPRZ1, PTS, PTTG1, PUM1, PUM2, PVALB, PVR, PXN, PXT1, PYCR1, QDPR, RAB11A,
RAB11B, RAB11FIP1, RAB12, RAB14, RAB1A, RAB25, RAB2A, RAB40AL, RAB4A, RAB4B, RAB5A, RAB5B, RAB7A, RAB7B, RABGEF1, RABL2A, RABL2B, RAC1, RAC2, RAC3, RACGAP1, RACK1, RAD21, RAD51, RAD51B,
RAD51C, RAD51D, RAD52, RAD54B, RAF1, RAG1, RAI14, RALA, RALB, RALGDS, RAN, RANBP2, RAP1A, RAP1B, RAP2A, RAP2B, RAP2C, RAPGEF1, RAPGEF2, RAPGEF6, RAPH1, RAPSN, RARA, RARB, RARG,
RARS1, RASA1, RASA2, RASA3, RASA4, RASA4B, RASAL1, RASD1, RASD2, RASL10A, RASL10B, RASL11A, RASL11B, RASL12, RASSF1, RASSF4, RB1, RB1CC1, RBBP4, RBBP5, RBBP7, RBBP8, RBFOX3, RBL1, RBL2,
RBM10, RBM15, RBM15B, RBM17, RBMS1, RBPJ, RBPJL, RCAN1, RCC1, RCC1L, RCHY1, RDX, RECK, RECQL4, REL, RELA, RELB, RELN, REM1, REM2, REN, RERG, RERGL, RET, RFC2,
RFC4, RFNG, RFXANK, RGCC, RGL1, RHBDF1, RHBDF2, RHBDL1, RHBDL2, RHBDL3, RHD, RHEB, RHEBL1, RHO, RHOA, RHOB, RHOBTB1, RHOBTB2, RHOC, RHOD, RHOF, RHOG, RHOH, RHOJ, RHOQ,
RHOU, RHOV, RICTOR, RIN1, RIN2, RIPK2, RIPK4, RIT1, RIT2, RNASE1, RNASE3, RNASE9, RNASEL, RND1, RND2, RND3, RNF213, RNF41, RNF43, RNF8, RNH1, ROBO1, ROBO2, ROCK1, ROCK2,
ROR1, RORA, ROS1, RPE65, RPGR, RPGRIP1, RPL13A, RPL19, RPL37A, RPL5, RPLP0, RPN1, RPP30, RPS13, RPS27A, RPS6, RPS6KA1, RPS6KA2, RPS6KA3, RPS6KB1, RPSA, RPTOR, RRAD, RRAS, RRAS2,
RRM1, RRM2, RSF1, RTCA, RTEL1, RTKN, RTL10, RTN1, RTN2, RTN3, RTN4, RTN4R, RUNX2, RUNX3, RXRA, RYK, RYR1, S100A1, S100A10, S100A11, S100A14, S100A16, S100A2, S100A4, S100A6,
S100A7, S100A8, S100B, S1PR1, S1PR2, S1PR4, SACK1A, SACK1B, SAG, SALL4, SART1, SART3, SATB1, SCAP, SCG2, SCGB1A1, SCGB1D2, SCGB2A1, SCGB2A2, SCN10A, SCN1A, SCN1B, SCN2B, SCN4A, SCN5A,
SCN8A, SCN9A, SCNN1A, SCRIB, SCUBE2, SCX, SDC1, SDC4, SDCBP, SDHA, SDHB, SDHC, SDHD, SDK2, SEC61A1, SELE, SELENOT, SELENOW, SELL, SELP, SEMA3A, SEMA3B, SEMA3C, SEMA3D, SEMA3E,
SEMA3F, SEMA3G, SEMA4A, SEMA4B, SEMA4C, SEMA4D, SEMA4F, SEMA4G, SEMA5A, SEMA5B, SEMA6A, SEMA6B, SEMA6C, SEMA6D, SEMA7A, SEPHS1, SEPHS2, SEPTIN4, SEPTIN9, SERPINA1, SERPINA3, SERPINA4, SERPINA5, SERPINB2, SERPINB3,
SERPINB5, SERPINC1, SERPINE1, SERPINE2, SERPINF1, SERPINH1, SETD1A, SETD2, SETDB1, SEZ6L2, SF3A1, SFN, SFRP1, SFRP2, SFRP4, SFRP5, SFTPA2, SFTPC, SFTPD, SGK1, SGTA, SH2B2, SH2B3, SH2D1B, SH2D2A,
SH2D3A, SH2D5, SH3BGRL, SH3BGRL3, SH3BP2, SH3BP5, SH3KBP1, SH3PXD2A, SH3RF1, SH3TC2, SHANK1, SHANK2, SHB, SHBG, SHC1, SHC2, SHC3, SHC4, SHH, SHOC2, SIAH1, SIAH2, SIL1, SIN3A, SIRT1,
SIRT2, SIRT3, SIRT4, SIRT5, SIRT6, SIRT7, SIX1, SIX2, SIX3, SIX4, SIX5, SIX6, SKIDA1, SKP1, SKP2, SLA, SLA2, SLC11A1, SLC12A2, SLC16A1, SLC16A3, SLC16A4, SLC1A5, SLC20A2, SLC25A16,
SLC25A43, SLC26A5, SLC29A1, SLC2A1, SLC2A14, SLC2A3, SLC2A4, SLC32A1, SLC34A2, SLC37A2, SLC39A6, SLC39A7, SLC3A2, SLC44A4, SLC4A1, SLC4A7, SLC4A8, SLC5A5, SLC5A7, SLC67A1, SLC6A1, SLC6A12, SLC6A13, SLC6A3, SLC6A4,
SLC7A1, SLC7A11, SLC7A5, SLC9A1, SLF1, SLIT1, SLIT2, SLIT3, SLPI, SMAD1, SMAD2, SMAD3, SMAD4, SMAD5, SMAD6, SMAD7, SMAD9, SMARCA2, SMARCA4, SMARCA5, SMARCB1, SMC1A, SMC3, SMG1, SMN1,
SMN2, SMO, SMUG1, SMURF1, SMURF2, SMYD3, SNAI1, SNAI2, SNCA, SNCAIP, SNCB, SNCG, SNRNP70, SNRPB, SOCS1, SOCS2, SOCS3, SOCS5, SOCS6, SOD1, SOD2, SOD3, SOS1, SOS2, SOX10,
SOX11, SOX12, SOX13, SOX17, SOX18, SOX2, SOX21, SOX30, SOX4, SOX5, SOX8, SOX9, SP1, SP2, SP3, SPAG16, SPAG9, SPAM1, SPARC, SPART, SPAST, SPDEF, SPDYA, SPEG, SPEN,
SPG7, SPHK1, SPHK2, SPHKAP, SPICE1, SPINT1, SPINT2, SPMIP6, SPN, SPOCK1, SPOCK2, SPOCK3, SPON1, SPOP, SPP1, SPRY1, SPRY2, SPRY3, SPRY4, SPRYD7, SPTBN1, SQLE, SQSTM1, SRARP, SRC,
SRCIN1, SREBF1, SREBF2, SRF, SRMS, SRPK1, SRRM1, SRSF1, SRSF2, SS18, SSH1, SSNA1, SST, SSTR1, SSTR2, SSTR3, SSTR4, SSTR5, SSX1, SSX2, ST13, ST14, ST3GAL1, ST3GAL3, ST3GAL5,
ST6GAL1, ST6GAL2, ST6GALNAC1, ST6GALNAC2, ST6GALNAC4, ST6GALNAC5, ST8SIA1, ST8SIA4, STAG2, STAMBP, STAP2, STAR, STARD10, STARD13, STARD3, STARD3NL, STARD8, STAT1, STAT2, STAT3, STAT4, STAT5A, STAT5B, STAT6, STC1,
STC2, STEAP1, STH, STIP1, STK11, STK3, STK4, STMN1, STOM, STS, STUB1, STXBP4, STYX, SUCLG1, SUCLG2, SUFU, SULF1, SULF2, SULT1E1, SULT2B1, SUMO1, SUMO2, SUPT6H, SUSD2, SUZ12,
SV2A, SYK, SYN1, SYNE1, SYNE2, SYNGAP1, SYP, TAAR1, TAB2, TAC1, TAC3, TACC1, TACC2, TACC3, TACR3, TACSTD2, TAF1, TAF1L, TAF2, TAGLN, TANC1, TANC2, TARBP2, TBC1D31, TBC1D4,
TBCE, TBK1, TBL1X, TBL1XR1, TBP, TBX1, TBX2, TBX21, TBX3, TBXAS1, TCAP, TCF12, TCF15, TCF3, TCF4, TCF7L1, TCF7L2, TCHP, TCIM, TCOF1, TCP10L3, TDP1, TDRD6, TEAD1, TEAD2,
TEAD3, TEAD4, TEC, TECR, TEK, TERT, TET2, TFAP2A, TFAP2B, TFAP2C, TFDP1, TFF1, TFF2, TFF3, TFG, TFRC, TG, TGFA, TGFB1, TGFB1I1, TGFB2, TGFB3, TGFBI, TGFBR1, TGFBR2,
TGFBR3, TGM2, TGM5, THBS1, THBS2, THEM4, THPO, THRA, THRB, THSD4, THY1, TIA1, TIAL1, TIAM1, TIE1, TIGAR, TIGIT, TIMP1, TIMP2, TIMP3, TJP1, TJP2, TJP3, TK1, TKFC,
TKTL1, TLE1, TLE2, TLE3, TLE4, TLE5, TLE6, TLN1, TLN2, TLR1, TLR10, TLR2, TLR3, TLR4, TLR5, TLR6, TLR7, TLR8, TLR9, TLX1, TMEFF1, TMEFF2, TMEM45B, TMPRSS15, TMPRSS2,
TMX2, TNF, TNFAIP2, TNFAIP3, TNFRSF10A, TNFRSF10B, TNFRSF10C, TNFRSF10D, TNFRSF11A, TNFRSF11B, TNFRSF12A, TNFRSF13C, TNFRSF14, TNFRSF17, TNFRSF18, TNFRSF1A, TNFRSF1B, TNFRSF25, TNFRSF4, TNFRSF6B, TNFRSF8, TNFRSF9, TNFSF10, TNFSF11, TNFSF12,
TNFSF14, TNFSF15, TNFSF9, TNIK, TNK2, TNKS, TNKS2, TNNI2, TNNI3, TNNT1, TNNT3, TNP1, TNS1, TNS2, TNS3, TNS4, TOB1, TOB2, TOMM70, TONSL, TOP1, TOP2A, TOP2B, TOP3A, TOP3B,
TOX3, TP53, TP53BP1, TP53BP2, TP53RK, TP63, TP73, TPBG, TPD52, TPH1, TPM1, TPM2, TPM3, TPMT, TPO, TPR, TPX2, TRADD, TRAF3, TRAF4, TRAF6, TRAP1, TRDMT1, TRH, TRIB3,
TRIM2, TRIM24, TRIM29, TRIM3, TRIM33, TRIM44, TRIO, TRMT2A, TRPA1, TRPS1, TRRAP, TSC1, TSC2, TSC22D1, TSC22D2, TSC22D3, TSC22D4, TSG101, TSHR, TSPAN3, TSPAN4, TSPAN6, TTC4, TTK, TTN,
TTR, TTYH2, TUBB, TUBB2A, TUBG1, TWIST1, TWIST2, TWSG1, TXK, TXN, TXNDC9, TXNIP, TXNRD1, TXNRD2, TYK2, TYMP, TYMS, TYR, TYRO3, TYRP1, U2AF1, U2AF1L4, UACA, UBA52, UBB,
UBC, UBE2C, UBE2D1, UBE2D3, UBE2E3, UBE2I, UBE2K, UBE2L3, UBE2S, UBE3A, UBR5, UCHL1, UCKL1, UCN, UCP1, UGDH, UGT1A1, UGT1A6, UGT1A8, UGT8, UHMK1, UIMC1, ULBP1, ULBP2, UNC45B,
UNG, UPK2, UROD, USF1, USF2, USH1G, USH2A, USP2, USP6NL, USP7, USP8, USP9X, UTRN, VANGL2, VAPA, VAPB, VASP, VAV1, VAV2, VAV3, VCAM1, VCAN, VCL, VDAC1, VDR,
VEGFA, VEGFB, VEGFC, VEGFD, VGF, VGLL2, VHL, VIL1, VIM, VIP, VIPR1, VKORC1, VLDLR, VRK2, VTCN1, VTN, VWA1, VWCE, VWF, WAS, WASF1, WASF3, WASL, WDFY2, WDFY3,
WDR17, WDR18, WDR38, WDTC1, WEE1, WFDC1, WFDC2, WIF1, WNT1, WNT10A, WNT10B, WNT11, WNT16, WNT2, WNT2B, WNT3, WNT3A, WNT4, WNT5A, WNT5B, WNT6, WNT7A, WNT7B, WNT8A, WNT8B,
WNT9A, WNT9B, WRN, WT1, WWC1, WWOX, WWP1, WWP2, WWTR1, XBP1, XIAP, XPA, XPO1, XPO5, XRCC1, XRCC2, XRCC3, XRCC5, XRCC6, YAP1, YARS1, YBX1, YBX3, YEATS4, YES1,
YWHAQ, YWHAZ, YY1, ZAP70, ZBTB10, ZBTB16, ZBTB25, ZBTB33, ZBTB48, ZBTB7A, ZC3H14, ZEB1, ZEB2, ZFAND4, ZHX2, ZIC1, ZIC2, ZKSCAN3, ZNF185, ZNF2, ZNF217, ZNF280C, ZNF350, ZNF703, ZNF875,
ZP2, ZPBP, ZPBP2, ZSCAN18, ZSCAN22, ZYX
